detoxification of arsenic-containing substance
Canis lupus familiaris, Gene Ontology annotations

Any process that reduces or removes the toxicity of compounds containing arsenic, including arsenates, arsenites, and arsenides. These include transport of such compounds away from sensitive areas and to compartments or complexes whose purpose is sequestration of arsenic or arsenic-containing compounds.

Identifier: GO:0071722
Synonyms: detoxification of arsenic
Parent terms: is a detoxification; part of response to arsenic-containing substance
Aspect: biological process
Evidence codes: IEA electronic annotation

Genes annotated directly (1):
- AQP9 (aquaporin 9): involved in, IEA
